# ganglioside GM1 transport to membrane

Organism: Canis lupus familiaris
Source: Gene Ontology annotations
Aspect: biological process
Evidence codes: IEA electronic annotation

The directed movement of ganglioside GM1 to membrane.

Genes annotated directly (1):
- PSAP (prosaposin): involved in, IEA

Identifier: GO:1905572
Parent terms: is a ceramide transport; is a glycolipid transport; is a carboxylic acid transport; is a localization within membrane
